Organism: Rattus norvegicus
Source: Rat Genome Database, Mammalian Phenotype annotations

Genes whose perturbation gives this phenotype (4):
- Ednrb (endothelin receptor type B): PMID:22975636
- Pmch (pro-melanin-concentrating hormone): PMID:19934402
- Rag1 (recombination activating 1): PMID:23364523
- Rag2 (recombination activating 2): PMID:30206106

Phenotype: decreased thymus weight
reduction in the average weight of the primary lymphoid organ that is required for maturation of T cells
Identifier: MP:0004956
Synonyms: reduced thymus weight
Parent terms: is a small thymus; is a abnormal thymus weight
